Organism: Homo sapiens
Source: singleCellBase
Tissue: Oral

Markers, PMID 32094336 (4):
CSF1R, FCGR2A, CD68, CD163

Cell type: Macrophages, Oral
Papers: High expression of ACE2 receptor of 2019-nCoV on the epithelial cells of oral mucosa
